PMC2739756 F4
Homo sapiens, Enrichr library PFOCR Pathways 2023

Study: PMC2739756
Set type: genes read from a pathway figure of a published paper
Resource: https://pfocr.wikipathways.org/

Genes (9):
- CYP7A1 (cytochrome P450 family 7 subfamily A member 1)
- DR1 (down-regulator of transcription 1)
- EGFR (epidermal growth factor receptor)
- HGF (hepatocyte growth factor)
- SMAD2 (SMAD family member 2)
- SMAD3 (SMAD family member 3)
- TGFB1 (transforming growth factor beta 1)
- TLR4 (toll like receptor 4)
- VDR (vitamin D receptor)
